Organism: Drosophila melanogaster
Source: FlyBase gene groups

Members (5):
CG12895 CG14757 CG15283 Sdhaf3 Sirup

Gene group: Mitochondrial respiratory chain complex ii assembly factors (MCII-AF)
Identifier: FBgg0002037
Parent terms: subgroup of Mitochondrial respiratory chain complex assembly factors (MC-AF)
